# periplasmic space

Organism: Saccharomyces cerevisiae S288C
Source: Gene Ontology annotations
Aspect: cellular component
Evidence codes: IDA direct assay; IEA electronic annotation; ISS sequence or structural similarity; RCA reviewed computational analysis

The region between the inner (cytoplasmic) and outer membrane (Gram-negative Bacteria) or cytoplasmic membrane and cell wall (Fungi and Gram-positive Bacteria).

Genes annotated directly (3):
- ATH1 (alpha,alpha-trehalase ATH1): is active in, RCA | located in, ISS; IEA
- FBP1 (fructose 1,6-bisphosphate 1-phosphatase): located in, IDA PMID:22833678
- PLB1 (lysophospholipase): located in, IDA PMID:8051052

Genes annotated directly: located in, IEA (7):
- APE2 (metallo-aminopeptidase)
- ASP3-1 (asparaginase ASP3-1)
- ASP3-2 (asparaginase ASP3-2)
- ASP3-3 (asparaginase ASP3-3)
- ASP3-4 (asparaginase ASP3-4)
- FUS3 (mitogen-activated serine/threonine-protein kinase FUS3)
- KSS1 (mitogen-activated serine/threonine-protein kinase KSS1)

Further genes annotated to more specific terms (6):
PHO11, DIA3, PHO5, ASP1, PHO3, PHO12

Identifier: GO:0042597
Synonyms: periplasm
Parent terms: is a cellular anatomical structure; part of extracellular region
Child terms with annotated genes: cell wall-bounded periplasmic space (12)
